Organism: Xenopus tropicalis
Source: Alliance of Genome Resources disease annotations
Evidence codes: IEA electronic annotation

Associated genes (1):
- mff (mitochondrial fission factor): implicated via orthology, IEA based on MFF (Hsa)

Disease: encephalopathy due to defective mitochondrial and peroxisomal fission 2
A syndrome characterized by delayed psychomotor development, severe hypotonia with inability to walk, microcephaly, and abnormal signals in the basal ganglia that has material basis in homozygous or compound heterozygous mutation in the MFF gene on chromosome 2q36.
Identifier: DOID:0060994
Synonyms: EMPF2; Leigh-like basal ganglia disease-optic atrophy-peripheral neuropathy syndrome; MFF-RELATED CONDITION; MFF-related encephalopathy due to mitochondrial and peroxisomal fission defect
Parent terms: is a autosomal recessive disease; is a Encephalopathy due to Defective Mitochondrial and Peroxisomal Fission
